Organism: Xenopus laevis
Source: Alliance of Genome Resources disease annotations
Evidence codes: IEA electronic annotation

Associated genes (1):
- ltbp4.L (latent transforming growth factor beta binding protein 4 L homeolog): implicated via orthology, IEA based on LTBP4 (Hsa)

Disease: autosomal recessive cutis laxa type IC
A autosomal recessive cutis laxa type I that has material basis in homozygous or compound heterozygous mutation in the LTBP4 gene on chromosome 19q13.
Identifier: DOID:0070139
Synonyms: ARCL1C; autosomal recessive cutis laxa type 1C; cutis laxa with severe pulmonary, gastrointestinal, and urinary abnormalities; cutis laxa with severe pulmonary, gastrointestinal and urinary anomalies; LTBP4-RELATED CONDITION; LTBP4-related disorders
Parent terms: is a autosomal recessive cutis laxa type I; is a cartilage disease; is a respiratory system disease; is a urinary system disease; is a gastrointestinal system disease
